GO term: chemokine (C-X-C motif) ligand 12 signaling pathway
Species: Bos taurus
Database: Gene Ontology annotations
Description: The series of molecular signals initiated by the binding of the chemokine CXCL12 to its receptor on the surface of a target cell, and ending with the regulation of a downstream cellular process, e.g. transcription.
Identifier: GO:0038146
Synonyms: CXCL12 signaling pathway; SDF1 signaling pathway; stromal cell-derived factor-1 signaling pathway
Parent terms: is a chemokine-mediated signaling pathway
Child terms with annotated genes: CXCL12-activated CXCR4 signaling pathway (4)
Aspect: biological process
Evidence codes: IEA electronic annotation

Genes annotated directly (2):
- OXSR1 (oxidative stress responsive kinase 1): involved in, IEA
- A0AAA9TJD5: involved in, IEA

Further genes annotated to more specific terms (4):
A0A3Q1MPC7, CXCR4, ENTREP1, WBP1L
